cellular response to zinc ion
Homo sapiens, Harmonizome dataset GO Biological Process Annotations 2023

Any process that results in a change in state or activity of a cell (in terms of movement, secretion, enzyme production, gene expression, etc.) as a result of a zinc ion stimulus. (Gene Ontology, GO_0071294)

Link: http://amigo.geneontology.org/amigo/term/GO_0071294
Set type: biological process
Association: gene-biological process associations from curated gene annotations
Measurement: association by literature curation

Genes (16):
- MT1L (metallothionein 1L (pseudogene))
- ATP13A2 (ATPase cation transporting 13A2)
- MT1E (metallothionein 1E)
- P2RX4 (purinergic receptor P2X 4)
- MT1M (metallothionein 1M)
- MT1B (metallothionein 1B)
- MT1G (metallothionein 1G)
- MT1F (metallothionein 1F)
- MT1X (metallothionein 1X)
- ZNF658 (zinc finger protein 658)
- MT2A (metallothionein 2A)
- MT1A (metallothionein 1A)
- HVCN1 (hydrogen voltage gated channel 1)
- MT1H (metallothionein 1H)
- GLRA1 (glycine receptor alpha 1)
- GLRA2 (glycine receptor alpha 2)
